Organism: Mus musculus
Source: Gene Ontology annotations
Aspect: biological process
Evidence codes: IDA direct assay; IEA electronic annotation; IMP mutant phenotype; ISO sequence orthology; ISS sequence or structural similarity

Genes annotated directly (9):
- D2hgdh (D-2-hydroxyglutarate dehydrogenase): involved in, ISS; ISO
- Hif1a (hypoxia inducible factor 1, alpha subunit): acts upstream of or within, IMP (occurs in serum) PMID:15328538
- Hspa12a (heat shock protein family A (Hsp70) member 12A): acts upstream of or within, IMP (occurs in brain) PMID:37580315
- Ldha: involved in, IEA; ISO
- Ldhb: involved in, ISO; IEA
- Ldhc: acts upstream of or within, IDA PMID:18367675 | involved in, IEA; ISO
- Mrs2 (MRS2 magnesium transporter): involved in, ISO; IEA
- Mtch2 (mitochondrial carrier 2): acts upstream of or within, IMP (occurs in hematopoietic stem cell) PMID:26219591
- Slc37a4 (solute carrier family 37 (glucose-6-phosphate transporter), member 4): acts upstream of or within, IMP (occurs in plasma) PMID:16891306

Further genes annotated to more specific terms (7):
- Ldhd
- Per2 (period circadian clock 2)
- Pfkfb2 (6-phosphofructo-2-kinase/fructose-2,6-biphosphatase 2)
- Park7 (Parkinson disease (autosomal recessive, early onset) 7)
- Ldhal6b
- Htt (huntingtin)
- Pfkfb1 (6-phosphofructo-2-kinase/fructose-2,6-biphosphatase 1)

GO term: lactate metabolic process
The chemical reactions and pathways involving lactate, the anion of lactic acid.
Identifier: GO:0006089
Synonyms: 2-hydroxypropanoate metabolic process; 2-hydroxypropanoate metabolism; alpha-hydroxypropionate metabolic process; alpha-hydroxypropionate metabolism; lactate metabolism
Parent terms: is a monocarboxylic acid metabolic process
Child terms with annotated genes: pyruvate fermentation to lactate (5); lactate biosynthetic process (4); lactate catabolic process (1)
